Relations of Homo sapiens PDZD7 in MSigDB transcription factor motif sets, through Pathway Commons

PDZD7 has its expression controlled by AR; E4F1; EGR2; EGR3; ETV4; GABPA; GABPB2; GATA1; GTF3A; MAF; MAZ; MEIS1; PAX2; PAX3; PAX8; PCBP1; REST.